Gene list: DBTRG05MG
Species: Homo sapiens
Database: Harmonizome dataset CCLE Cell Line Gene Expression Profiles
Set type: cell line
Association: gene-cell line associations by differential expression of gene across cell lines
Measurement: gene expression by microarray

High expression (189):
LINC00460, ARGLU1-DT, FAM13C, CUL4B, CYB5D2, CD276, C1GALT1C1, HTR7, POPDC1, AK1, SEC14L2, DIRAS3, CEND1, TNFSF4, SPRYD7, TGFA, PTPRB, GGT7, PRND, PEX12, PADI2, NPR2, OGDHL, AGPAT3, GATD3,
MCF2, SOX3, EFNB2, PRNP, SIAH3, IFFO2, SPAG4, NR2E1, PDHA1, LYPD6, TMEM129, MTFR1L, ISOC2, ATP5PO, ITM2B, SPMIP6, PPP2R2B, GNS, KLHDC10, FGFRL1, SYTL5, LRCH2, HLCS, ACO2, CPA4,
PDE1C, UQCR10, MT3, TMEM117, SHC4, SH3BGR, HEMK2, MCHR1, MAGEE1, COQ4, PGK1, LRRC17, HCN2, SWI5, EGF, MYL5, ADRA1B, NF2, NDUFV3, KCNH5, UGGT2, EFEMP1, CPA6, DCTN2, CRAT,
LINC00052, COX7B, NDUFA8, FLG, AP2B1, NRP2, LINC00317, GOLM2, STK17A, SERF2, SULF2, GTF2F2, ZNF222, BSG, SDHB, GPC6, TMOD1, SEC11A, CNIH3, RNF14, ENDOG, DIABLO, NUDT22, FKBP10, MGARP,
EDA2R, TCEA2, SOD1, P3H4, SURF4, MRPS6, NDP, ATP5PF, APOO, TSPAN9, ECE1, RHOJ, PRSS33, CRYZL1, RGMA, CRYBA1, PIPOX, GBP2, NDUFA1, MICU3, MUL1, PCDH20, ATG4A, NDRG3, HHAT,
GOT1, TP53INP2, OAZ2, PML, NDUFC1, CAST, SLC9D1, NTRK2, IAH1, PTHLH, SUCLA2, PRAF2, GPC4, MYG1, MEIS2, MKKS, SCG2, MXRA5, SLC39A12, ZMAT3, BAD, PYGB, HCCS, IDH3A, NPTN,
R3HDM2, BNIP3, ATP5F1D, ANKRD35, PTN, ARRDC4, NDUFC2, DPYSL3, HOXB3, CD99L2, TCEAL7, PMEPA1, NMNAT1, GRHPR, MEGF8, IQSEC2, ACADSB, ESRG, MRPL41, TSHZ2, SHROOM2, GAP43, OCIAD2, FURIN, ZNF365,
FLOT1, SLC4A3, KCTD4, PAK3, FBLIM1, DBP, SNX12, AKR7A2, BBS10, BAX, ABHD8, COL11A1, ASB9, NPFFR2

Low expression (591):
HNRNPL, NAT8, ZBTB7C-AS2, GASK1A, LOC100506851, CPLX2, DNAH8, FABP2, TMC2, GREM2, TMED6, ELK4, SLC16A8, HYAL4, KRT1, CLEC2L, WDR93, CNTN4, C6orf163, RFPL3, PLA2G12B, CCDC197, P2RY8, MYO16, NFATC4,
SNX20, KNG1, TRHR, HSPB9, NHLH1, ADORA3, DPYSL5, ZNF839, STK11IP, FPR3, EDA, TSNAX, APOC1P1, RIPPLY3, LOC221122, MTBP, LOC100132356, TRPM5, NOX5, DRC11, IFNA21, MUC5AC, TERT, PFKFB1, LOC100507424,
CFAP210, MUTYH, GPATCH4, FAM3D, FAM89A, CRAMP1, SLC22A9, PAMR1, GIGYF1, FCGBP, FREM3, GPBAR1, IRF8, INO80D, SLC1A6, CHST5, BEST1, SLC51A, BSN, LOC400794, FOXJ3, CDX2, NSUN4, HDGF, ABLIM2,
HMX2, TJAP1, DGCR5, LRRC71, LY6G6E, GPA33, CLC, CNOT11, LMTK3, KIAA1210, ECSCR, ASCL3, ANKRD23, SYP, S1PR3, THOC6, CRB1, LRIG2, TSHR, SPATA25, ANGPTL7, RTN4RL2, ADRB3, NR6A1, KCNA5,
GPR32, LOC143188, GML, DHX37, CCDC178, DEFB132, SLC7A6, CLDN16, IL10RA, DUOXA1, MYBPH, TENM1, SMCR5, WDR75, SIM1, FKBPL, TET3, NR0B2, OTC, SP7, SLC22A1, SNORD104, ACOD1, LOC100506585, ADH1C,
SLN, SRGAP3-AS2, LOC100507506, SETD1A, OR52D1, TMEM51-AS1, TMIGD2, OCLM, SERPINB13, CASP14, LHFPL3, TACR3, AKAP8, RBFOX1, GFRA4, CXCL9, RIPPLY1, LOC340074, PART1, KCNB2, ASMT, HEPACAM2, CHGA, MYO7A, VRK2,
UCK2, SPAG17, SPRR3, TAAR2, FAM81B, RPS6KL1, SMC6, CCDC158, C21orf91, PER3P1, WDR90, ATIC, PDX1, NFAM1, CTF1, KCNIP2, DACT2, BICRA, CTCFL, SND1-IT1, CYP2A7, CD74, HAND2, LOC284600, CLEC12A,
WNT9B, AMER2, KCNK7, GPR84, KCNA10, PCBP1-AS1, RIOK1, MIR7-3HG, C22orf46P, CACNG2, NHEJ1, INPP5B, EFCAB5, LOC442028, GALR1, TEX41, RPGRIP1, TREH, EPHA8, KCNA7, TRBV24-1, TRIM61, SLC30A3, S100A7A, SACK1B,
GALR2, LOC148696, ASXL2, NVL, GRM5, GABRA2, JPH3, FUT5, LYVE1, MYORG, LOC401324, PHACTR4, OR8D1, ZPBP, RHOH, HYDIN, TRIM31, ADGRF3, RNASE6, CWC25, ENOSF1, DHX34, OR8B8, ASIC4, LOC100506606,
KPLCE, KSR2, APOA2, TNFSF8, KCNK16, NEXMIF, KLF1, MYPN, UTP25, SEBOX, CDKN2B-AS1, MAGEA10, MUC13, RAD21-AS1, STAC2, TEX26-AS1, KCNA6, RS1, GRAMD2A, LINC02716, PHOSPHO1, NEK8, RELN, MACROD2, MCEMP1,
CD28, MYOG, PARVG, GLYATL2, LIPI, GABRA5, OR52A1, TTC31, LINC00304, ACRV1, CXCR6, CISH, TRAV24, ROBO4, UGT1A6, CHST4, GON4L, UGT2B15, DUSP26, SLC9A5, CIROZ, MAS1, LY6G5B, CYP2C9, SMG1,
TCERG1, PPP1R14D, DNAH6, RPL3L, TMEM95, OR2L2, SCN8A, CD5L, SYT7, GTSE1-DT, TNF, NXPH3, TPH2, INTS4, OR3A3, FDCSP, NLRC4, HRC, VNN3P, FOXE3, KCNK4, TTTY15, C4BPB, HEYL, GTF3C3,
GMNC, PTPN5, VIPR2, DEFB123, IL1B, SMC1B, PTCRA, DKFZP434A062, SF3B1, DNTTIP2, HEATR4, TRPV5, SGF29, CD40LG, FMO1, WWTR1-AS1, E2F4, GOLGA7B, ZNF252P-AS1, ZNF276, INTS3, LIPT1, APOBEC4, GLRA2, RIOX1,
LOC100505622, TAS1R1, WNK2, WFDC12, ACVRL1, SPDYA, SEMA6C, IL1RAPL2, LINC00486, NUCLEOLIN, SLA, HDAC10, FUT3, CD48, GUCY2C, LOC100130357, LINC00593, TAS2R40, COL22A1, SLC22A8, SLC24A4, ST18, NYX, THOC1, CHRM3,
GARIN5B, KDM1B, GREB1L, CX3CR1, PDE6B, POLR2J4, ZBTB25, NUP35, GAS7, MGC2889, EIF5A2, ELOA2, KARS1, LINC01558, LYPD5, IHO1, MMP21, ITIH5, DKK4, CPS1-IT1, FLG2, BRPF3, LOC729164, ARHGAP33, NOP58,
TP63, DPEP1, POLR1C, MAP10, BLZF1, SPRR1A, LOC728084, HAO2, ZNHIT6, ADAMTS17, LOC284632, CDC50B, IL36G, TMOD4, PYY2, WRN, LOC441025, HCG27, BAZ1A, TRAV8-6, AQP8, SYCE1, CCDC17, PRIMA1, ABCA4,
SYT16, LRRC3, INHBC, ATF6B, NANOS2, NPAP1, CD34, KCNIP3, KLRC4, IL19, ANKRD26P3, ERC2-IT1, UNC13A, WFDC9, KDM6A, TRPV3, ICOSLG, PZP, IL6R, CACNB2, KATNIP, PLAC8L1, VRTN, CCDC91, ENTPD2,
SDR9C7, SIGLEC10, ZZZ3, KCTD19, GDAP1L1, ABCE1, HSPB7, RBM15, TEDC1, CDC20B, UCN3, PLIN5, MS4A6A, NIPAL4, ARHGEF16, PPARGC1B, JRK, BAALC-AS2, IK, HYAL1, CCNL1, TCL6, NMBR, LINC00488, ATP2C2,
NFE2, LOC100505853, SYN2, ALG10, SNHG7, A1BG-AS1, NTPCR, MAB21L3, C9orf163, MIR9-1HG, PYGO2, FGF3, SLC8A3, SSUH2, SLC25A48, CYP19A1, CYP2A6, NUP153, ILF2, IL5RA, PRRC2C, PRKDC, MDC1, ASH1L, MYOZ3,
NEURL1, USP44, FOXN1, HSPA6, SYNGAP1, VCPKMT, WDR43, ZNF692, AIPL1, LOC339166, DLK1, PKP4, LINC02961, IL21, POGK, MYOM1, MYH14, SRSF11, IL40, NIFK, LIN52, LOC100507670, HBG2, BPIFA1, USP3,
SLC6A17, OR5J2, AGO2, RC3H1, AFM, KHDC4, PROSER3, PRR22, CCDC57, SEH1L, MAB21L4, EFCAB13, FFAR2, FOXN2, MESP2, PNPT1, LOC401442, HEATR1, ZNF560, VNN1, ARNT, NAT2, CYP2W1, LRATD1, SP6,
SH2D1A, NPHP3-AS1, LSMEM1, AXIN1, SLC9C2, LOC653160, KCNK5, CRYBB3, ODR4, RYR1, BMP6, MFSD6L, SCGN, A1BG, IRAG1, OR7C2, USP21, SFTPB, COPS7B, STEAP4, ACKR5, C8G, ST8SIA3, TRIM15, COL11A2,
GPLD1, SGPP2, NEUROD6, BCL2L14, LOC440173, DDX3Y, CPA3, TNFRSF18, KIFC2, SETDB1, ACSBG1, DHX38, KCNG2, PRM2, GJD2, OR1A2, KRTAP8-1, KIF25, INKA1, TTC5, GRAP2, EIF3E, ASIC3, KIF21B, LENG9,
ZNF500, POLR3C, CSDC2, MYOZ2, SULT1C2, TAF2, CCDC97, TIMELESS, H1-6, LOC100505564, DENND4B, SCN1A, DHX16, SLC6A19, DLGAP2, ANKRD33
